negative regulation of metallopeptidase activity (GO:1905049)
Mus musculus, miEAA, GO Annotations indirect mature

microRNAs (15):
- mmu-miR-106a-5p
- mmu-miR-106b-5p
- mmu-miR-130a-3p
- mmu-miR-130b-3p
- mmu-miR-17-5p
- mmu-miR-19a-3p
- mmu-miR-19b-3p
- mmu-miR-20a-5p
- mmu-miR-20b-5p
- mmu-miR-291b-3p
- mmu-miR-301a-3p
- mmu-miR-301b-3p
- mmu-miR-5101
- mmu-miR-721
- mmu-miR-93-5p
